# vitamin transmembrane transport

Organism: Caenorhabditis elegans
Source: Gene Ontology annotations
Aspect: biological process
Evidence codes: IEA electronic annotation

The process in which a vitamin is transported across a membrane. A vitamin is one of a number of unrelated organic substances that occur in many foods in small amounts and that are necessary in trace amounts for the normal metabolic functioning of the body.

Genes annotated directly (3):
- folt-1 (Folate transporter 1): involved in, IEA
- folt-2 (Folate-like transporter 2): involved in, IEA
- folt-3 (Folate-like transporter 3): involved in, IEA

Further genes annotated to more specific terms (1):
- hpo-12 (Mitochondrial thiamine pyrophosphate carrier)

Identifier: GO:0035461
Synonyms: vitamin membrane transport
Parent terms: is a vitamin transport; is a transmembrane transport
Child terms with annotated genes: thiamine transmembrane transport (1)
